decreased neocortex volume
Mus musculus, Mouse Genome Informatics, Mammalian Phenotype annotations of single-gene genotypes

decrease from the average range of neocortex volume compared to normal

Identifier: MP:0020070
Parent terms: is a decreased neocortex size

Genes whose perturbation gives this phenotype (2):
- Elp2 (elongator acetyltransferase complex subunit 2): Elp2<em2Bjw>/Elp2<em2Bjw> PMID:33976153
- Htt (huntingtin): Htt<tm2Detl>/Htt<+> PMID:25609071
